Organism: Homo sapiens
Source: Harmonizome dataset CTD Gene-Chemical Interactions
Set type: chemical
Association: gene-chemical associations by manual literature curation
Measurement: association by literature curation

Genes (25):
- ACOX1 (acyl-CoA oxidase 1)
- AHR (aryl hydrocarbon receptor)
- AR (androgen receptor)
- CCNA2 (cyclin A2)
- CDK2 (cyclin dependent kinase 2)
- CYP1A1 (cytochrome P450 family 1 subfamily A member 1)
- CYP1A2 (cytochrome P450 family 1 subfamily A member 2)
- CYP1B1 (cytochrome P450 family 1 subfamily B member 1)
- EGF (epidermal growth factor)
- EGFR (epidermal growth factor receptor)
- EPHX1 (epoxide hydrolase 1)
- ESR1 (estrogen receptor 1)
- GPD1 (glycerol-3-phosphate dehydrogenase 1)
- GSTA2 (glutathione S-transferase alpha 2)
- IL6 (interleukin 6)
- MAPK14 (mitogen-activated protein kinase 14)
- NFKBIA (NFKB inhibitor alpha)
- NQO1 (NAD(P)H quinone dehydrogenase 1)
- NR3C1 (nuclear receptor subfamily 3 group C member 1)
- PARP1 (poly(ADP-ribose) polymerase 1)
- PRKCD (protein kinase C delta)
- PRL (prolactin)
- RELA (RELA proto-oncogene, NF-kB subunit)
- TFF1 (trefoil factor 1)
- TNF (tumor necrosis factor)

Gene list: benz(a)anthracene
Link: http://ctdbase.org/detail.go?type=chem&acc=C030935
